Gene set: GLYR1
Species: Homo sapiens
Database: Enrichr library huMAP
Set type: proteins that physically interact with the named protein or belong to its complex
Resource: http://proteincomplexes.org/

Genes (66):
RPS5 SURF6 ZNF574 RPL26 MPHOSPH10 LYAR EBNA1BP2 CCDC137 RRP8 RPF2 DDX27 SMARCA5 DKC1 NOP53 DDX31 NOC3L NOL12 LARP1 TSR1 GTPBP4 LLPH RPL17 FTSJ3 PES1 IMP3
IMP4 GZF1 IGF2BP3 REXO4 DDX21 MYEF2 ZNF770 NOP56 RPL36A NSD2 MYBBP1A YTHDC2 ZC3HAV1 RPL15 DDX24 STAU2 DHX57 RBM28 BRIX1 NSA2 TENT4B LIN28B GNL3 MOV10 RPL7L1
NIP7 DDX10 HERC5 DHX30 MRTO4 PURA RIOX2 NOP16 RPS13 ZNF771 RPL26L1 FYTTD1 RRS1 SF3B2 DDX56 RPS24
